# glaucoma

Organism: Caenorhabditis elegans
Source: Alliance of Genome Resources disease annotations
Evidence codes: IEA electronic annotation

An eye disease that is characterized by an unstable or a sustained increase in the intraocular pressure which the eye cannot withstand without damage to its structure or impairment of its function.

Associated genes (47):
- alg-1 (Protein argonaute-1): implicated via orthology, IEA based on AGO2 (Hsa)
- eef-2 (Elongation factor 2): implicated via orthology, IEA based on EEF2 (Hsa)
- ifa-3 (Intermediate filament protein ifa-3): marker via orthology, IEA based on Nefh (Rno)
- lgg-2 (Protein lgg;Protein lgg-2): marker via orthology, IEA based on Map1lc3a (Rno)
- ceh-20 (Homeobox protein ceh-20): marker via orthology, IEA based on PBX1 (Hsa), Pbx1 (Rno)
- K03B8.6 (uncharacterized protein): marker via orthology, IEA based on MMP9 (Hsa)
- semo-1 (Methanethiol oxidase): marker via orthology, IEA based on SELENBP1 (Hsa)
- unc-30 (Homeobox domain-containing protein;Homeobox protein unc-30): implicated via orthology, IEA based on Pitx2 (Mmu)
- nex-2 (Annexin): marker via orthology, IEA based on Anxa3 (Rno)
- sqst-4 (ZZ-type domain-containing protein): marker via orthology, IEA based on Sqstm1 (Rno)
- trx-1 (Thioredoxin-1): marker via orthology, IEA based on Txn1 (Rno)
- hda-1 (Histone deacetylase 1): marker via orthology, IEA based on HDAC1 (Hsa), Hdac1 (Rno)
- ced-9 (Apoptosis regulator ced-9): marker via orthology, IEA based on Bcl2 (Rno)
- Y45F10D.7 (Small-subunit processome Utp21 domain-containing protein): implicated via orthology, IEA based on WDR36 (Hsa)
- W04C9.5 (GTP-binding protein): marker via orthology, IEA based on Gem (Rno)
- nhr-69 (Nuclear hormone receptor family member nhr-69): marker via orthology, IEA based on HNF4A (Hsa)
- srp-2 (Serpin domain-containing protein): marker via orthology, IEA based on SERPINE1 (Hsa)
- bec-1 (Beclin homolog): marker via orthology, IEA based on Becn1 (Rno)
- cof-2 (Olfactomedin-like domain-containing protein): implicated via orthology, IEA based on MYOC (Hsa)
- jun-1 (BZIP domain-containing protein;Transcription factor jun-1): marker via orthology, IEA based on JUN (Hsa)
- ptp-2 (Tyrosine-protein phosphatase non-receptor type ptp-2): implicated via orthology, IEA based on Ptpn11 (Rno) | marker via orthology, IEA based on PTPN11 (Hsa), Ptpn11 (Rno)
- nhr-49 (NR LBD domain-containing protein;Nuclear hormone receptor family member nhr-49): marker via orthology, IEA based on HNF4A (Hsa)
- nmat-2 (Nicotinamide/nicotinic acid mononucleotide adenylyltransferase 2): implicated via orthology, IEA based on Nmnat3 (Rno)
- atf-2 (Transcription factor atf-2): marker via orthology, IEA based on Atf2 (Rno)
- ceh-60 (Homeobox protein ceh-60): marker via orthology, IEA based on PBX1 (Hsa), Pbx1 (Rno)
- cki-1 (Cyclin-dependent kinase inhibitor 1): marker via orthology, IEA based on Cdkn1b (Rno)
- nmat-1 (Nicotinamide-nucleotide adenylyltransferase): implicated via orthology, IEA based on Nmnat3 (Rno)
- semi-1 (Putative selenium-binding protein): marker via orthology, IEA based on SELENBP1 (Hsa)
- ceh-40 (Homeobox protein ceh-40): marker via orthology, IEA based on PBX1 (Hsa), Pbx1 (Rno)
- cyd-1 (G1/S-specific cyclin-D): marker via orthology, IEA based on Ccnd2 (Rno)
- eat-3 (Dynamin-like GTPase OPA1, mitochondrial): implicated via orthology, IEA based on OPA1 (Hsa)
- unc-130 (Forkhead box protein unc-130): marker via orthology, IEA based on FOXD3 (Hsa)
- sqst-2 (ZZ-type domain-containing protein): marker via orthology, IEA based on Sqstm1 (Rno)
- nhr-64 (Nuclear hormone receptor family member nhr-64): marker via orthology, IEA based on HNF4A (Hsa)
- alg-2 (Protein argonaute-1): implicated via orthology, IEA based on AGO2 (Hsa)
- srp-8 (Serpin domain-containing protein): marker via orthology, IEA based on SERPINE1 (Hsa)
- sqst-1 (ZZ-type domain-containing protein): marker via orthology, IEA based on Sqstm1 (Rno)
- F20D6.8 (GTP-binding protein Rheb): marker via orthology, IEA based on Gem (Rno)
- ifa-1 (Intermediate filament protein A;Intermediate filament protein ifa-1): marker via orthology, IEA based on Nefh (Rno)
- nhr-35 (Nuclear hormone receptor family member nhr-35): marker via orthology, IEA based on HNF4A (Hsa)
- arrd-6 (Arrestin C-terminal-like domain-containing protein): marker via orthology, IEA based on Txnip (Rno)
- hda-3 (Histone deacetylase): marker via orthology, IEA based on HDAC1 (Hsa), Hdac1 (Rno)
- gldi-4 (ZZ-type domain-containing protein): marker via orthology, IEA based on Sqstm1 (Rno)
- trx-4 (Thioredoxin): marker via orthology, IEA based on Txn1 (Rno)
- acn-1 (Inactive angiotensin-converting enzyme-related protein): implicated via orthology, IEA based on Ace2 (Rno)
- sqst-3 (ZZ-type domain-containing protein): marker via orthology, IEA based on Sqstm1 (Rno)
- cki-2 (Cyclin-dependent kinase inhibitor domain-containing protein): marker via orthology, IEA based on Cdkn1b (Rno)

Further genes annotated to more specific terms (48):
- abts-1 (Anion exchange protein)
- apc-2 (Anaphase-promoting complex subunit 2)
- aptf-1 (Transcription factor aptf-1)
- aptf-2 (Transcription factor aptf-2)
- bre-1 (GDP-mannose 4,6 dehydratase 1)
- cav-1 (Caveolin;Caveolin-1)
- cav-2 (Caveolin-2)
- cdk-7 (Cyclin-dependent kinase 7)
- cle-1 (Collagen alpha-1(XVIII) chain;Endostatin domain-containing protein;Fibronectin type-III domain-containing protein)
- ctl-1 (Catalase-2)
- ctl-2 (Peroxisomal catalase 1)
- ctl-3 (Catalase)
- gln-1 (glutamine synthetase)
- gln-2 (putative glutamine synthetase)
- gln-3 (Glutamine synthetase;glutamine synthetase)
- gln-5 (glutamine synthetase)
- gln-6 (glutamine synthetase)
- glt-4 (Amino acid transporter;Putative sodium-dependent excitatory amino acid transporter glt-4)
- gmd-2 (GDP-mannose 4,6 dehydratase 2)
- gst-10 (Glutathione S-transferase P 10;glutathione transferase)
- gst-23 (Glutathione S-transferase)
- haf-7 (HAlF transporter (PGP related))
- haf-8 (HAlF transporter (PGP related))
- hsp-60 (Chaperonin homolog Hsp-60, mitochondrial;Heat shock protein 60)
- lam-1 (Laminin subunit beta-1)
- lrp-1 (Low-density lipoprotein receptor-related protein)
- mec-6 (Mechanosensory abnormality protein 6)
- mthf-1 (putative methylenetetrahydrofolate reductase (NADPH))
- mtm-5 (Myotubularin-related protein 5)
- mua-3 (Transmembrane cell adhesion receptor mua-3)
- myrf-1 (Myelin regulatory factor homolog 1, N-terminal)
- myrf-2 (Myelin regulatory factor homolog 2, N-terminal)
- poml-2 (Arylesterase)
- poml-3 (SMP-30/Gluconolactonase/LRE-like region domain-containing protein)
- poml-4 (Arylesterase)
- R151.1 (Protein kinase domain-containing protein)
- rig-5 (Ig-like domain-containing protein)
- sma-6 (Serine/threonine-protein kinase receptor sma-6)
- sod-1 (Superoxide dismutase)
- sod-2 (Superoxide dismutase)
- sod-3 (Superoxide dismutase)
- sod-5 (Superoxide dismutase)
- tyr-2 (ShKT domain-containing protein)
- tyr-5 (Tyrosinase copper-binding domain-containing protein)
- unc-122 (Olfactomedin-like domain-containing protein)
- unc-62 (Homeobox protein unc-62)
- vab-3 (Paired box protein 6 homolog)
- zmp-5 (Peptidase metallopeptidase domain-containing protein)

Identifier: DOID:1686
Synonyms: glaucomas
Parent terms: is a eye disease; is a ocular hypertension
Child terms with annotated genes: primary congenital glaucoma (5); proximal renal tubular acidosis-ocular anomaly syndrome (1); Weill-Marchesani syndrome 2 (1); anterior segment dysgenesis 4 (1); open-angle glaucoma (40); phacogenic glaucoma (13); angle-closure glaucoma (14); Early-Onset Glaucoma (1)
